Gene list: PMC9860170-mmc2.xlsx-4 - PSCAN Up With age-Unnamed 3
Species: Homo sapiens
Database: Enrichr library Rummagene signatures
Study: PMC9860170
Set type: gene sets mined from supplementary tables of open-access papers
Resource: https://rummagene.com/

Labelled up (36):
ZBTB7C, TFDP3, RXRA, HNF4A, MAX, HES5, HES2, TFDP1, RARG, ZNF384, MAZ, PAX5, PPARA, RARB, TCFL5, NR1H2, HEY1, RXRG, KLF17, HES7, HEY2, NR4A2, PPARD, RXRB, STAT3,
THRB, GABPA, NR2F1, ZNF148, HES1, SMAD5, NR2C2, ZIC1, MZF1, PLAG1, TEAD3
